# vesicle docking activity

Organism: Caenorhabditis elegans
Source: Gene Ontology annotations
Aspect: molecular function
Evidence codes: ISS sequence or structural similarity

The binding activity of a protein that directly mediates the stable attachment of a transport vesicle to a target membrane, bringing the two membranes into close apposition.

Genes annotated directly (1):
- ykt-6 (synaptobrevin family protein): enables, ISS PMID:9211930

Identifier: GO:0160321
Parent terms: is a membrane-membrane adaptor activity
